Organism: Mus musculus
Source: miEAA, miRWalk GO mature

microRNAs (16):
- mmu-miR-7b-5p
- mmu-let-7b-5p
- mmu-miR-149-5p
- mmu-miR-136-5p
- mmu-miR-181a-5p
- mmu-miR-101a-3p
- mmu-miR-301b-3p
- mmu-miR-425-5p
- mmu-miR-541-5p
- mmu-miR-758-3p
- mmu-miR-9-5p
- mmu-miR-15a-5p
- mmu-miR-184-3p
- mmu-miR-362-5p
- mmu-miR-340-5p
- mmu-miR-709

microRNA set: GO0046329 negative regulation of jnk cascade
